Organism: Rattus norvegicus
Source: Rat Genome Database disease ontology annotations
Evidence codes: ISO sequence orthology; ISS sequence or structural similarity

Genes annotated directly (2):
- Jak2 (Janus kinase 2): ISO PMID:21685897
- Vhl (von Hippel-Lindau tumor suppressor): ISO from CTD; ISO from OMIM; ISO from ClinVar PMID:10102622; 4 more

Disease: familial erythrocytosis 2
A primary polycythemia that has material basis in homozygous or compound heterozygous mutation in the VHL gene (608537) on chromosome 3p25.
Identifier: DOID:0060474
Synonyms: autosomal recessive benign erythrocytosis; Chuvash erythromatosis; Chuvash polycythemia; Chuvash type polycythemia; ECYT2; familial erythrocytosis 2, autosomal recessive
Parent terms: is a autosomal recessive disease; is a primary polycythemia
